# SIAVR

Organism: Caenorhabditis elegans
Source: WormBase anatomy annotations

Receives a few synapses in the ring, has a posteriorly directed process that runs sublaterally

Genes expressed here (46):
- ace-3 (Carboxylic ester hydrolase): WBPaper00049020
- ace-4 (Carboxylic ester hydrolase): WBPaper00049020
- acr-15 (Acetylcholine receptor subunit alpha-type acr-15): WBPaper00028761 | enriched, WBPaper00065841
- ceh-17 (Homeobox protein ceh-17): WBPaper00004283; WBPaper00060123 | enriched, WBPaper00061340; WBPaper00065841
- ceh-24 (Homeobox protein ceh-24): WBPaper00003015; WBPaper00050847; WBPaper00052967; 2 more | enriched, WBPaper00061340; WBPaper00065841
- cho-1 (High-affinity choline transporter 1): WBPaper00049020; WBPaper00060815 | enriched, WBPaper00065841
- cog-1 (Homeobox domain-containing protein): WBPaper00005610
- dma-1 (LRRCT domain-containing protein): enriched, WBPaper00061340; WBPaper00065841 | uncertain, WBPaper00040470
- dop-2 (Dopamine receptor 2): WBPaper00006180; WBPaper00034731; WBPaper00060815
- dop-3 (Dopamine receptor 3): WBPaper00034731 | enriched, WBPaper00061340; WBPaper00065841
- efn-2 (Ephrin RBD domain-containing protein): WBPaper00044067 | enriched, WBPaper00061340
- gab-1 (Gamma-aminobutyric acid receptor subunit beta): WBPaper00050266
- glr-4 (GLutamate Receptor family (AMPA)): WBPaper00060815 | enriched, WBPaper00065841
- gnrr-6 (G-protein coupled receptors family 1 profile domain-containing protein): WBPaper00059841
- goa-1 (Guanine nucleotide-binding protein G(o) subunit alpha): WBPaper00002141
- grk-2 (G protein-coupled receptor kinase 2): WBPaper00053144
- kal-1 (WAP-type 'four-disulfide core): WBPaper00059537
- knl-1 (Outer kinetochore KNL1 complex subunit knl-1): WBPaper00066835
- lgc-37 (Ligand-Gated ion Channel): WBPaper00050266 | enriched, WBPaper00065841
- lgc-56 (Ligand-Gated ion Channel;Ligand-gated ion channel 50): WBPaper00060815 | enriched, WBPaper00061340; WBPaper00065841
- lgc-58 (Ligand-Gated ion Channel): WBPaper00015370
- lim-4 (LIM/homeobox protein lim-4): WBPaper00003593; WBPaper00060123 | enriched, WBPaper00061340; WBPaper00065841
- lin-41 (Protein lin-41): WBPaper00061922
- ndc-80 (Kinetochore protein ndc-80): WBPaper00066835
- ocr-2 (Ion transport domain-containing protein): WBPaper00060815
- octr-1 (G-protein coupled receptors family 1 profile domain-containing protein): WBPaper00056593
- odr-2 (Homolog of Odr-2 (Two);Protein quiver;Protein sleepless): WBPaper00004498
- pdf-1 (Pigment dispersing factor homolog pdf-1): WBPaper00041718; WBPaper00060815 | enriched, WBPaper00065841
- rig-6 (Contactin rig-6): WBPaper00033047
- sax-3 (Protein sax-3): WBPaper00002997; WBPaper00060815 | enriched, WBPaper00061340
- ser-2 (G-protein coupled receptors family 1 profile domain-containing protein;Tyramine receptor Ser-2): WBPaper00006180; WBPaper00060815
- ser-3 (G-protein coupled receptors family 1 profile domain-containing protein): WBPaper00028562; WBPaper00056593 | enriched, WBPaper00065841
- ser-6 (G-protein coupled receptors family 1 profile domain-containing protein): WBPaper00044729; WBPaper00056593 | enriched, WBPaper00061340
- sro-1 (G-protein coupled receptors family 1 profile domain-containing protein): WBPaper00002314; WBPaper00060815
- sup-9 (Two pore potassium channel protein sup-9): WBPaper00006135 | enriched, WBPaper00065841
- syg-1 (Ig-like domain-containing protein;Synaptogenesis protein syg-1): WBPaper00033047
- unc-103 (Cyclic nucleotide-binding domain-containing protein;Potassium voltage-gated channel unc-103): WBPaper00005799; WBPaper00027020
- unc-17 (Vesicular acetylcholine transporter unc-17): WBPaper00049020 | enriched, WBPaper00061340; WBPaper00065841
- unc-29 (Acetylcholine receptor subunit beta-type unc-29): enriched, WBPaper00065841 | uncertain, WBPaper00042229
- unc-42 (Homeobox protein unc-42): WBPaper00061549 | enriched, WBPaper00061340
- unc-47 (Vesicular GABA transporter): WBPaper00050266 | enriched, WBPaper00065841
- unc-7 (Innexin;Innexin unc-7): WBPaper00034741
- unc-9 (Innexin;Innexin unc-9): WBPaper00034741 | enriched, WBPaper00061340
- unc-93 (Putative potassium channel regulatory protein unc-93): WBPaper00006135
- vab-8 (Kinesin-like protein vab-8): WBPaper00003058
- zag-1 (Zinc finger E-box-binding homeobox protein zag-1): WBPaper00055360; WBPaper00060123 | enriched, WBPaper00061340

Genes expressed here: WBPaper00060123 (11):
- ceh-100 (Homeobox domain-containing protein)
- ceh-18 (Homeobox protein ceh-18;POU domain protein)
- ceh-21 (Homeobox protein ceh-21)
- ceh-30 (Homeobox protein ceh-30)
- ceh-38 (Homeobox protein ceh-38;One cut domain family member)
- ceh-39 (Homeobox protein ceh-39)
- ceh-41 (Homeobox domain-containing protein)
- ceh-74 (Homeobox domain-containing protein)
- ceh-82 (Homeobox domain-containing protein)
- ceh-88 (Homeobox domain-containing protein)
- ceh-89 (Homeodomain-only protein)

Genes expressed here: WBPaper00060123 | enriched, WBPaper00061340 (4):
- ceh-58 (Homeobox domain-containing protein)
- ceh-48 (One cut domain family member)
- zfh-2 (Zinc Finger and Homeobox;Zinc finger homeobox protein 4;Zinc finger protein)
- ceh-44 (Homeobox protein cut-like ceh-44)

Genes expressed here: enriched, WBPaper00061340 (245):
abts-1, acs-20, acy-1, apl-1, arrd-17, atf-2, B0034.7, B0041.11, B0228.1, B0491.6, ben-1, bkip-1, C02F5.10, C02F5.12, C05C12.1, C05D10.4, C13F10.1, C13F10.5, C14C10.1, C15C8.5, C16D9.6, C17H12.3, C25A8.5, C25F6.1, C26D10.6,
C27B7.9, C29H12.6, C31H5.5, C35C5.10, C42D4.18, C46F11.6, C54E10.6, C55C3.8, cal-2, calf-1, cank-26, casy-1, ccdc-149, cdr-4, cest-19, cfim-2, cfz-2, clec-67, clec-80, clr-1, cmd-1, crim-1, ctbp-1, D2007.2, dhs-19,
dip-2, dpsm-1, E02A10.3, eat-16, egl-3, end-3, eva-1, F07A5.4, F07C4.10, F08F3.4, F09B9.5, F10E7.9, F13E9.11, F14B6.2, F15G9.1, F16F9.1, F20D6.8, F28E10.1, F28F9.2, F29A7.4, F32D1.3, F35H12.6, F36H1.11, F38B2.4, F39B2.3,
F45E1.1, F46H5.2, F52B10.3, F53H4.4, F54B3.4, F54E4.3, F56F10.2, F58H1.5, fbxa-167, fbxb-117, fbxb-95, fkb-8, flp-27, fmi-1, fox-1, ftt-2, glb-18, glb-33, gpa-8, gpa-9, gpc-2, gpr-158, gsa-1, hil-7, hinf-1,
his-37, his-41, hmg-11, hot-1, hot-9, idpp-10, igcm-4, ilys-4, istr-1, jkk-1, jnk-1, K01F9.2, K08C9.5, K08E7.6, kpc-1, ldb-1, lec-3, lfi-1, lin-10, lron-13, lron-9, M163.11, M163.8, mab-20, mans-2,
max-1, max-2, mbl-1, mdl-1, mei-1, mig-10, mkk-4, mps-2, ncs-2, ngn-1, nhj-1, nlf-1, nmtn-1, npr-9, nrx-1, nsf-1, nssp-1, nssp-60, nssp-84, oig-5, parg-2, pcdr-1, pes-23, pfn-1, pigx-1,
plst-1, plx-2, pod-1, R02D5.1, R02F2.1, R07B1.11, R07E3.7, rabi-1, rga-9, rhgf-1, ric-19, ric-4, saeg-1, sbt-1, sdn-1, ser-4, shc-2, slo-2, soc-1, sol-2, srg-48, srsx-27, srw-43, sto-4, syd-1,
T01B4.3, T02E9.5, T06F4.1, T07F8.1, T08G11.3, T10B5.4, T11F9.1, T19C3.3, T19D12.6, T19D12.9, T25B9.3, T26E3.10, T28D6.4, tag-180, tag-68, tba-1, tbc-7, tmed-13, tppp-1, trak-1, trpa-2, tsp-20, twk-13, twk-46, ubh-1,
ubh-2, ubql-1, uev-1, ugt-2, ugt-50, uig-1, ule-2, unc-10, unc-115, unc-14, unc-24, unc-40, unc-41, unc-5, unc-57, unc-69, unc-76, unc-79, vhp-1, W03G9.9, W04G5.8, W05E10.2, Y17D7C.6, Y32H12A.6, Y34D9A.8,
Y44E3A.1, Y47D3A.20, Y47H10A.4, Y51F10.4, Y54E10BL.3, Y54G2A.26, Y57G11C.22, Y58A7A.1, Y59C2A.1, Y64G10A.7, Y67A10A.7, Y73F8A.5, ZC449.4, ZC449.5, ZC487.1, ZK287.1, ZK353.10, ZK673.11, ZK673.5, ZK813.4

Genes expressed here: enriched, WBPaper00061340; WBPaper00065841 (38):
acc-4, C39F7.1, C45G9.8, cdka-1, del-1, F26E4.3, F29B9.12, F32B5.2, F46B6.2, F59F5.5, glb-32, gplb-1, hum-5, iglr-1, jip-1, K09F6.13, K10C9.1, lgc-47, lron-5, magu-3, marc-4, msa-1, nlp-53, nlp-59, nssp-23,
nssp-40, sem-4, sng-1, T10D4.15, trp-1, twk-29, twk-43, twk-49, unc-104, W05H12.1, Y41D4B.24, Y73B6BL.270, ZK265.7

Genes expressed here: enriched, WBPaper00065841 (146):
acr-16, acs-1, aqp-7, arrd-26, best-26, C01G5.25, C03H5.4, C04E6.12, C05D9.7, C18E3.3, C44H4.6, C50C3.12, C50C3.5, cah-6, cha-1, chaf-1, cle-1, clh-2, clp-4, col-163, cpx-1, ctn-1, D1081.4, ddo-3, dlc-2,
dmsr-4, dyrb-1, enu-3.1, F11C1.4, F13C5.5, F15B9.8, F17E9.19, F20A1.2, F22B7.1, F32B4.5, F36G3.3, F38G1.3, F40A3.4, F54B3.2, F55C12.4, F55D12.5, fbxa-93, flp-14, flp-9, frm-5.1, frpr-17, frpr-8, gei-18, glna-2, gmeb-2,
gopc-1, H03E18.2, H43I07.4, his-70, hpo-38, K01A11.1, K01A6.6, K02E10.5, K07D4.5, K09F6.10, K09F6.9, K09H11.6, ksr-2, lev-8, lgc-38, lgc-46, lgc-53, lge-1, lido-11, lido-12, lido-8, lido-9, ltah-1.2, M02F4.9, mfsd-6,
mig-1, mig-39, mks-1, mnr-1, mrck-1, nanp-1, nep-2, nhr-112, nhr-275, nlp-15, nlp-18, nlp-9, npr-12, npr-13, npr-21, nra-1, nssp-15, nssp-30, nssp-33, nssp-35, pgp-2, prk-1, pxn-1, R02E12.12, R02E12.4,
R04B3.3, R12G8.1, rol-8, rrc-1, rskd-1, seb-3, slc-17.5, slo-1, snn-1, spe-47, spe-9, sphr-1, srab-4, srg-51, sue-1, svop-1, syx-3, T01C1.4, T03G11.10, T19C4.5, tkr-3, trp-2, ttr-30, twk-12, twk-2,
twk-26, ugt-65, unc-31, unc-77, W01B11.1, W04C9.8, W05E10.5, W05G11.8, Y43D4A.5, Y46H3C.6, Y48C3A.5, Y52B11A.4, Y53F4B.12, Y54G2A.21, Y73B6BL.14, Y73B6BL.288, Y76B12C.9, zig-2, ZK1073.2, ZK849.1, zyx-1

Identifier: WBbt:0004983
Parent terms: is a SIA; is a head neuron; is a embryonic cell; part of ventral ganglion (ant)
